hidradenitis suppurativa
Xenopus laevis, Alliance of Genome Resources disease annotations

A hidradenitis that is characterized by chronic inflammation of the apocrine sweat glands, has symptom painful nodules, abscesses, sinus tract formation, scarring, erythema, pruritis, and pain, and has material basis in chronic inflammation of the apocrine sweat glands leading to recurrent folliculitis and an accompanying immune response that worsens inflammation.

Identifier: DOID:2280
Synonyms: acne inversa; acne inversas; suppurative hidradenitis
Parent terms: is a hidradenitis; is a Bacterial Skin Diseases; is a Suppuration
Evidence codes: IEA electronic annotation

Associated genes (8):
- psenen.L (presenilin enhancer, gamma-secretase subunit L homeolog): implicated via orthology, IEA based on PSENEN (Hsa)
- ncstn.S (nicastrin S homeolog): implicated via orthology, IEA based on NCSTN (Hsa)
- psen1.L (presenilin 1 L homeolog): implicated via orthology, IEA based on PSEN1 (Hsa)
- psen1.S (presenilin 1 S homeolog): implicated via orthology, IEA based on PSEN1 (Hsa)
- psenen.S (presenilin enhancer, gamma-secretase subunit S homeolog): implicated via orthology, IEA based on PSENEN (Hsa)
- tnf.L (tumor necrosis factor L homeolog): implicated via orthology, IEA based on TNF (Hsa)
- tnf.S (tumor necrosis factor S homeolog): implicated via orthology, IEA based on TNF (Hsa)
- ncstn.L (nicastrin L homeolog): implicated via orthology, IEA based on NCSTN (Hsa)
